Set: SKMEL24
Species: Homo sapiens
Database: Harmonizome dataset CCLE Cell Line Gene Mutation Profiles
Description: disease: malignant melanoma (Cell Line Ontology, CLO_0009042)
Set type: cell line
Association: gene-cell line associations by mutation of gene in cell line
Measurement: gene mutation by hybrid capture sequencing

Genes (94):
VCPIP1, MAP3K20, MAP3K5, SERPINB4, VEGFC, NCAM1, NPR1, RIMS2, NR1H2, NOTCH4, TLK1, MYH9, NIPBL, CACNB2, AKAP9, DACH1, NFIA, TAF1, RPS6KL1, PRDM16, GUCY2C, IFNB1, EPS15, FZD1, DYRK1A,
BRAF, MSH3, ADCK1, ITPR2, MAST4, PAX5, NEK3, TMEM123, PIK3C2A, ESR2, ADCK2, SLCO4A1, OBSCN, CNTN6, MERTK, SPEG, ERCC6, SS18, TTN, NPAP1, TMEM74, TRPS1, BCL11A, EPHA6, RPS6KA5,
MAML3, BCAR1, PARP1, TTBK1, TRIM33, AKAP12, MAP3K14, VEGFA, CCDC50, CARS1, AAK1, KLK7, CHEK1, PIK3C2G, MAPKAPK3, EIF4G1, FBN2, KIAA1549, HEPH, MAP3K9, FN1, LRP1B, PRKAR1B, MAF, PRKDC,
EDN1, EPHA5, CAMK1, CSMD3, MAP3K1, NFKBIA, CLTCL1, CACNA1F, ILK, GRIA3, PRKCI, FLT4, ADAM28, NCOA3, ADAM17, AIFM3, RPGRIP1, LIFR, PGR
